GOBP_CELL_DIFFERENTIATION_IN_SPINAL_CORD
Mus musculus, MSigDB 2026.2.Mm, GO biological process

cell differentiation in spinal cord

Exact source: GO:0021515

Members (64):
Abt1, Akt1, Arhgap36, Ascl1, Cacna1a, Cln8, Dbx1, Dicer1, Dll4, Dmrt3, Draxin, Dync2h1, Foxn4, Gata2, Gbx1, Gdf7, Gdpd5, Gigyf2, Gli2, Gli3, Gsx1, Gsx2, Hoxc10, Hoxd10, Ift172,
Ighmbp2, Isl1, Isl2, Lbx1, Lhx1, Lhx3, Lhx4, Lhx5, Lmo4, Lonrf2, Mir17, Mir18, Mir19a, Mir19b-1, Mir20a, Mir92-1, Mnx1, Nfe2l1, Nkx2-2, Notch1, Olig2, Olig3, Pax3, Pax7, Phox2a,
Ptch1, Scyl1, Scyl3, Sertm2, Shh, Sox1, Sox13, Sox6, Tal1, Tbx20, Tctn1, Wnt1, Wnt3a, Zc4h2
